pigmented paravenous chorioretinal atrophy
Xenopus laevis, Alliance of Genome Resources disease annotations

An eye disease characterized by the presence of bone corpuscle pigmentation in a paravenous distribution in the ocular fundus that has material basis in heterozygous mutation in the CRB1 gene on chromosome 1q31.3.

Identifier: DOID:0111541
Synonyms: PIGMENTED PARAVENOUS RETINOCHOROIDAL ATROPHY; PPCRA; PPRCA
Parent terms: is a autosomal dominant disease; is a retinal degeneration; is a Hereditary Eye Diseases
Evidence codes: IEA electronic annotation

Associated genes (1):
- crb1.L (crumbs 1, cell polarity complex component L homeolog): implicated via orthology, IEA based on CRB1 (Hsa)
